Heart-L1-Mast
Homo sapiens, Enrichr library Azimuth 2023

Set type: marker genes of a cell type
Resource: https://azimuth.hubmapconsortium.org/

Genes (9):
- KIT (KIT proto-oncogene, receptor tyrosine kinase)
- NTM (neurotrimin)
- CDK15 (cyclin dependent kinase 15)
- CPA3 (carboxypeptidase A3)
- HPGDS (hematopoietic prostaglandin D synthase)
- SLC8A3 (solute carrier family 8 member A3)
- RAB27B (RAB27B, member RAS oncogene family)
- SLC24A3 (solute carrier family 24 member 3)
- SLC38A11 (solute carrier family 38 member 11)
